Organism: Homo sapiens
Source: Gene Ontology annotations
Aspect: molecular function
Evidence codes: EXP inferred from experiment; IDA direct assay; IEA electronic annotation

Genes annotated directly (3):
- EP300 (EP300 lysine acetyltransferase): enables, EXP PMID:25818647; IEA
- KAT2A (lysine acetyltransferase 2A): enables, IEA
- KAT5 (lysine acetyltransferase 5): enables, IDA (has input MAPRE1) PMID:34608293; IEA

GO term: peptide crotonyltransferase activity
Catalysis of the reaction: crotonyl-CoA + lysine in peptide = CoA + N-crotonyl-lysine-peptide.
Identifier: GO:0140064
Parent terms: is a acyltransferase activity, transferring groups other than amino-acyl groups
Child terms with annotated genes: histone crotonyltransferase activity (1)
